Organism: Gallus gallus
Source: Gene Ontology annotations
Aspect: biological process
Evidence codes: IEA electronic annotation

Genes annotated directly: involved in, IEA (4):
- DAB2IP (DAB2 interacting protein)
- NEURL1 (neuralized E3 ubiquitin protein ligase 1)
- NEUROD2 (neuronal differentiation 2)
- RELN (reelin)

GO term: positive regulation of synapse maturation
Any process that increases the extent of synapse maturation, the process that organizes a synapse so that it attains its fully functional state.
Identifier: GO:0090129
Parent terms: is a positive regulation of developmental process; is a positive regulation of cellular component organization; is a regulation of synapse maturation
Regulates: positively regulates synapse maturation
